Organism: Rattus norvegicus
Source: Alliance of Genome Resources disease annotations
Evidence codes: IEA electronic annotation

Associated genes (23):
- Baz1b (bromodomain adjacent to zinc finger domain, 1B): implicated via orthology, IEA based on Baz1b (Mmu), baz1b (Dre)
- Bud23 (BUD23, rRNA methyltransferase and ribosome maturation factor): implicated via orthology, IEA based on BUD23 (Hsa)
- Clip2 (CAP-GLY domain containing linker protein 2): implicated via orthology, IEA based on Clip2 (Mmu)
- Dlg4 (discs large MAGUK scaffold protein 4): implicated via orthology, IEA based on Dlg4 (Mmu)
- Dnajc30 (DnaJ heat shock protein family (Hsp40) member C30): implicated via orthology, IEA based on DNAJC30 (Hsa)
- Eif4h (eukaryotic translation initiation factor 4H): implicated via orthology, IEA based on EIF4H (Hsa), Eif4h (Mmu)
- Eln (elastin): marker via orthology, IEA based on ELN (Hsa)
- Fkbp6 (FKBP prolyl isomerase family member 6): implicated via orthology, IEA based on FKBP6 (Hsa)
- Fzd3 (frizzled class receptor 3): implicated via orthology, IEA based on FZD3 (Hsa)
- Fzd9 (frizzled class receptor 9): implicated via orthology, IEA based on Fzd9 (Mmu), fzd9b (Dre)
- Gtf2i (general transcription factor II I): implicated via orthology, IEA based on Gtf2i (Mmu)
- Gtf2ird1 (GTF2I repeat domain containing 1): implicated via orthology, IEA based on Gtf2ird1 (Mmu)
- Lat2 (linker for activation of T cells family, member 2): implicated via orthology, IEA based on LAT2 (Hsa)
- Limk1 (LIM domain kinase 1): implicated via orthology, IEA based on LIMK1 (Dme), Limk1 (Mmu)
- Limk2 (LIM domain kinase 2): implicated via orthology, IEA based on LIMK1 (Dme)
- Lox (lysyl oxidase): implicated via orthology, IEA based on Lox (Mmu)
- Ncf1 (neutrophil cytosolic factor 1): implicated via orthology, IEA based on NCF1 (Hsa)
- Nop2 (NOP2 nucleolar protein): implicated via orthology, IEA based on nsun-1 (Cel)
- Nsun5 (NOP2/Sun RNA methyltransferase 5): implicated via orthology, IEA based on nsun-5 (Cel)
- Rcc1l (RCC1 like): implicated via orthology, IEA based on RCC1L (Hsa)
- Rfc2 (replication factor C subunit 2): implicated via orthology, IEA based on rfc2 (Dre)
- Rfc5 (replication factor C subunit 5): implicated via orthology, IEA based on rfc5 (Dre)
- Src (SRC proto-oncogene, non-receptor tyrosine kinase): implicated via orthology, IEA based on Src (Mmu)

Disease: Williams-Beuren syndrome
A syndrome that is characterized by mild to moderate intellectual disability, a broad forehead, a short nose with a broad tip, full cheeks, and a wide mouth with full lips and difficulty with visual-spatial tasks and has material basis in hemizygous deletion of 1.5 to 1.8 Mb on chromosome 7q11.23.
Identifier: DOID:1928
Synonyms: Beuren syndrome; chromosome 7q11.23 deletion syndrome; chromosome 7q11.23 deletion syndrome, 1.5- to 1.8-MB; Fanconi Schlesinger syndrome; hypercalcemia-supravalvar aortic stenoses; hypercalcemia supravalvar aortic stenosis
Parent terms: is a autosomal dominant disease; is a chromosomal deletion syndrome; is a intellectual disability; is a supravalvular aortic stenosis
